Organism: Homo sapiens
Source: miEAA, miRTarBase mature

microRNAs (8):
hsa-miR-34a-5p, hsa-miR-4533, hsa-miR-454-5p, hsa-miR-4747-5p, hsa-miR-5196-5p, hsa-miR-6883-3p, hsa-miR-9500, hsa-miR-98-5p

microRNA set: LTBR
